# dynein light chain binding (GO:0045503)

Organism: Mus musculus
Source: miEAA, GO Annotations indirect mature

microRNAs (46):
mmu-miR-1b-5p, mmu-miR-24-3p, mmu-miR-466c-3p, mmu-miR-17-5p, mmu-miR-340-5p, mmu-miR-124-3p, mmu-miR-466h-3p, mmu-miR-342-3p, mmu-miR-453, mmu-miR-129-5p, mmu-miR-10b-5p, mmu-miR-362-3p, mmu-miR-377-3p, mmu-miR-3066-5p, mmu-miR-301b-3p, mmu-miR-144-3p, mmu-miR-466b-3p, mmu-miR-218-5p, mmu-miR-15a-5p, mmu-miR-10a-5p, mmu-miR-466e-3p, mmu-miR-758-3p, mmu-miR-101b-3p, mmu-miR-466d-3p, mmu-miR-1933-3p,
mmu-miR-329-3p, mmu-miR-466m-3p, mmu-miR-5119, mmu-miR-9-5p, mmu-miR-467g, mmu-let-7b-5p, mmu-miR-7b-5p, mmu-miR-155-5p, mmu-miR-434-3p, mmu-miR-3067-5p, mmu-miR-466f-3p, mmu-miR-450b-3p, mmu-miR-3100-5p, mmu-miR-466o-3p, mmu-miR-466i-3p, mmu-miR-101a-3p, mmu-miR-466p-3p, mmu-miR-1892, mmu-miR-297b-3p, mmu-miR-181a-5p, mmu-miR-466a-3p
